Organism: Homo sapiens
Source: Enrichr library DisGeNET
Set type: genes associated with a disease
Resource: https://www.disgenet.org

Genes (34):
AGPAT2, BDNF, BSCL2, GNAS, GPR101, GRN, HERC2, LEP, LEPR, MAGEL2, MAPT, MBD5, MC4R, MEN1, MKRN3, MKRN3-AS1, NDN, NPAP1, NTRK2, PCSK1, POMC, PREPL, PSEN1, PWAR1, PWRN1,
SETD2, SH2B1, SIM1, SLC3A1, SLC5A2, SNHG14, SNORD115-1, SNORD116-1, SNRPN

Gene set: Hyperphagia
